GO term: vesicle fusion
Species: Canis lupus familiaris
Database: Gene Ontology annotations
Description: Fusion of the membrane of a transport vesicle with its target membrane.
Identifier: GO:0006906
Parent terms: is a vesicle organization; is a organelle membrane fusion; part of vesicle-mediated transport
Child terms with annotated genes: endosomal vesicle fusion (7); SNARE complex assembly (7); Golgi vesicle fusion to target membrane (1); vesicle fusion with Golgi apparatus (8); multivesicular body-lysosome fusion (2); autophagosome-lysosome fusion (14); autophagosome-endosome fusion (1); phagosome-lysosome fusion (10); vesicle fusion to plasma membrane (11); proacrosomal vesicle fusion (1)
Aspect: biological process
Evidence codes: IBA biological aspect of ancestor; IEA electronic annotation; ISS sequence or structural similarity

Genes annotated directly (4):
- A0A8I3S4Q3: involved in, IBA
- CAV2 (caveolin 2): involved in, ISS PMID:12743374
- STX10 (syntaxin 10): involved in, IBA
- VAMP8 (vesicle associated membrane protein 8): involved in, IBA

Genes annotated directly: involved in, IBA; IEA (10):
STX17, SYT4, GOSR2, STX16, STX5, STX8, STX4, SYT11, STX1A, STX12

Genes annotated directly: involved in, IEA (19):
GOSR1, VAMP7, STX19, STX7, STX6, STX1B, DYSF, SNAP29, SYT7, SNAP25, STX11, VTI1A, A0A8I3RTL1, VTI1B, SNAP47, LOC119866770, SNAP23, STX3, STX2

Further genes annotated to more specific terms (41):
- PIP4K2B (phosphatidylinositol-5-phosphate 4-kinase type 2 beta)
- STXBP2 (syntaxin binding protein 2)
- VPS33A (VPS33A core subunit of CORVET and HOPS complexes)
- ARL8B (ADP ribosylation factor like GTPase 8B)
- RAB38 (RAB38, member RAS oncogene family)
- RUBCNL (rubicon like autophagy enhancer)
- RAB4B (RAB4B, member RAS oncogene family)
- TGFBRAP1 (transforming growth factor beta receptor associated protein 1)
- SOX30 (SRY-box transcription factor 30)
- A0A8I3RU45
- RAB32 (RAB32, member RAS oncogene family)
- UVRAG (UV radiation resistance associated)
- CLN3 (CLN3 lysosomal/endosomal transmembrane protein, battenin)
- RAB7B (RAB7B, member RAS oncogene family)
- YIPF7 (Yip1 domain family member 7)
- SNCA (synuclein alpha)
- ANKFY1 (ankyrin repeat and FYVE domain containing 1)
- EPG5 (ectopic P-granules 5 autophagy tethering factor)
- PIKFYVE (phosphoinositide kinase, FYVE-type zinc finger containing)
- VPS39 (VPS39 subunit of HOPS complex)
- NKD2 (NKD inhibitor of WNT signaling pathway 2)
- USO1 (USO1 vesicle transport factor)
- MYH9 (myosin heavy chain 9)
- VAMP4 (vesicle associated membrane protein 4)
- RAB29 (RAB29, member RAS oncogene family)
- C9orf72 (C9orf72-SMCR8 complex subunit)
- ATP13A2 (ATPase cation transporting 13A2)
- YKT6 (YKT6 vesicular SNARE protein)
- RAB2A (RAB2A, member RAS oncogene family)
- VPS8 (VPS8 subunit of CORVET complex)
- PIP4K2A (phosphatidylinositol-5-phosphate 4-kinase type 2 alpha)
- VPS4A (vacuolar protein sorting 4 homolog A)
- YIPF4 (Yip1 domain family member 4)
- RAB20 (RAB20, member RAS oncogene family)
- YIPF5 (Yip1 domain family member 5)
- RAB39A (RAB39A, member RAS oncogene family)
- RAB7A (RAB7A, member RAS oncogene family)
- CHMP3 (charged multivesicular body protein 3)
- VPS16 (VPS16 core subunit of CORVET and HOPS complexes)
- VPS41 (VPS41 subunit of HOPS complex)
- RUFY4 (RUN and FYVE domain containing 4)
